Organism: Mus musculus
Source: miEAA, GO Annotations indirect mature

microRNAs (42):
mmu-miR-1187, mmu-miR-128-3p, mmu-miR-129-5p, mmu-miR-15a-5p, mmu-miR-16-5p, mmu-miR-17-5p, mmu-miR-181a-5p, mmu-miR-1897-5p, mmu-miR-1904, mmu-miR-195a-5p, mmu-miR-204-5p, mmu-miR-210-3p, mmu-miR-223-3p, mmu-miR-297a-5p, mmu-miR-297b-3p, mmu-miR-301b-3p, mmu-miR-3098-3p, mmu-miR-30e-5p, mmu-miR-3105-3p, mmu-miR-335-3p, mmu-miR-340-5p, mmu-miR-34a-5p, mmu-miR-34b-5p, mmu-miR-425-5p, mmu-miR-429-3p,
mmu-miR-449a-5p, mmu-miR-466a-3p, mmu-miR-466a-5p, mmu-miR-466d-3p, mmu-miR-466d-5p, mmu-miR-466e-3p, mmu-miR-466e-5p, mmu-miR-466i-5p, mmu-miR-466k, mmu-miR-466l-3p, mmu-miR-466l-5p, mmu-miR-466p-5p, mmu-miR-467g, mmu-miR-497a-5p, mmu-miR-503-5p, mmu-miR-5101, mmu-miR-692

microRNA set: negative regulation of B cell apoptotic process (GO:0002903)
